positive regulation of timing of catagen
Canis lupus familiaris, Gene Ontology annotations

Any process that activates or increases the frequency, rate or extent of timing of catagen, the regression phase of the hair cycle.

Identifier: GO:0051795
Parent terms: is a positive regulation of hair follicle maturation; is a regulation of timing of catagen
Regulates: positively regulates catagen
Aspect: biological process
Evidence codes: IEA electronic annotation

Genes annotated directly (1):
- TGFB2 (transforming growth factor beta 2): involved in, IEA
